Bone Necrosis
Homo sapiens, Harmonizome dataset DisGeNET Gene-Phenotype Associations

Link: https://www.disgenet.org/browser/0/1/0/C0029445
Set type: phenotype
Association: gene-phenotype associations curated from genetic association studies
Measurement: genetic association by data aggregation from genome-wide association and other genetic association studies

Genes (23):
SREBF1, TP53, IL17A, ANXA2, ABCB1, IL23R, NOS3, F5, KL, PPARG, ZFHX3, BMP6, MTHFR, CREBBP, PON1, CYP2C8, GRIK1, SERPINE1, CTNNB1, HIF1A, MMP2, BACH1, TFPI
